ZNF654 (zinc finger protein 654)
Homo sapiens, ChEA3 tissue library, urinary

Content: genes co-expressed with the factor in samples of this tissue

Co-expressed genes (299):
MAP3K2, CLOCK, ROCK2, PIK3CA, DCUN1D1, SOS1, ZNF148, ATAD2B, EDEM3, FBXO11, EXOC1, BLTP1, ZBED6, RASA2, ZBTB41, SESTD1, STRN, MIER1, CCNT2, USF3, DNAJB14, USP34, PPP4R3B, PPP1CB, BMPR2,
INO80D, NBEAL1, WDR26, GGNBP1, RC3H1, NONOP2, RP1-224A6.8, EVI5, GCC2, DENND1B, ARMC8, ZMYM6, UBR3, GOLGB1, CENPC, VAMP4, GDAP2, AC026348.1, TSGA10, USP53, STAM2, RSBN1, RP11-553D4.2, BTBD8, GPR52,
SETD2, PUM2, CDC73, AC023271.1, RP11-479F13.1, EEF1A1P32, ATF2, CRYBG3, ASXL2, GOLGA4, GSK3B, ZNF644, RP11-10L12.2, TASOR, TRIP12, FRYL, RP11-539G18.1, RP11-271C24.3, EPC2, RP13-1056D16.2, AC069063.2, MAB21L2, RP11-216N14.7, RP11-46A10.8, RP11-330C7.3,
TMEM14EP, KIDINS220, KLHL27, MYNN, RP11-775J23.2, RP11-767N6.2, SP3, SENP7, RP11-201O14.1, RP11-214J9.1, EPS15, TRMT13, RP11-225N10.3, CLHC1, PDIK1L, SH3GLB1, SLC10A7, ASH1L, MBD5, MARCHF7, PIKFYVE, POGLUT1, ATP11B, RP11-744O11.2, TLK1,
PTPN4, PRSS48, MRPS10P2, ARFIP1, SLC25A39P1, SOCS5, AC005042.2, PP2D1, APPL1, SEC24B, AC159540.14, HEATR5B, TSLIG2, AC007256.5, CYCSP4, TBL1XR1, DCAF17, ERBIN, UBE2V2P4, BAZ2B, ELK4, DNAJC13, RP11-52I18.1, BCAS2P2, AC079807.3,
MAP4K3, RPL12P20, NDUFAF4P4, FTH1P24, RP11-182I10.2, RCOR3, RPL31P20, ANKRD17, HDAC1P2, STAG1, RP11-475E11.2, MAN1A2, PKN2, HSPE1P13, ALDH7A1P2, TET2, RP11-315D13.1, SPDYA, RP11-780M14.1, HSPE1P27, ASB14, SETP10, CBX5P1, SNX13, ITSN2,
REV1, OR7A19P, TTC14, C3orf49, PBRM1, VPS54, PDS5A, TBCK, EIF2S2P5, AC018463.4, RP11-430L17.1, ODR4, HNRNPA1P68, AC019070.1, PDHA1P1, CTB-179I1.3, CEP350, BIRC6, USP15, AC012513.4, EEF1B2P8, HYCC2, AC073052.1, TSPYL6, RP11-568G11.4,
RPL23AP36, RP11-423E7.1, NIPBL, RP11-586E1.1, IFNW1, DUTP7, GCSAM, GNPDA2, AC104058.1, RAPGEF2, DNM3, RP11-608O8.2, LCORL, AGO4, FOXN2, BLZF1, RALGPS2, PSME4, CNOT6L, CYP4Z1, AC097721.1, CRBN, RP11-176H8.1, RP11-296O14.2, RAPH1,
LNPK, LIN54, RPL21P32, RPL7L1P10, SKIL, MTCO3P11, MYSM1, EDDM3CP, AC124914.3, BBX, NCKAP1, FCF1P7, BANF1P4, ANAPC4, RP11-537E18.1, RP11-629F19.1, RP11-365D23.4, GAPDHP39, ACAP2, B3GALNT1P1, RP11-384L8.2, GAPDHP49, RP1-21O18.3, PTPN2P1, ATR,
AC073069.2, RP11-451F14.1, WDFY3, HMGN1P8, RPSAP16, KPNA4, RUFY2, ATP1B1P1, WDR5B, RP11-767L7.2, RLF, RAD51AP1P1, RP4-591B8.2, RP11-311B14.1, PNPT1P1, TMPPE, CCNJP2, SF3B1, RABGAP1L, EEF1B2P7, CEPT1, FMO6P, ARHGAP5, NGLY1, MARK2P8,
RPL23AP23, RP11-345I18.4, AC006994.1, RP11-529H22.1, RPL17P17, VPS26BP1, RP11-211A18.2, SLMAP, GPR75, APOBEC4, AC074367.1, SPICE1, FNBP1L, RASAL2, RP11-102M11.1, RP11-767L7.1, MARK2P4, RP11-551G24.2, UHMK1, NEK7, RP11-366M4.11, KLHL24, RP11-384A12.1, RPL5P4, FAM117B,
SUCO, HMGB3P9, HMGB3P14, SLC9C1, RP5-966M1.7, ARAP2, NAP1L4P1, ZYG11B, METTL14, NFXL1, FCF1P8, RP11-201O14.2, REST, CLASP1, DUSP11, RPL6P2, RO60, RPL7P14, RP11-289A15.1, CHD9, LRBA, TRAPPC11, MTND1P16, AKAP19
